# Ear Diseases

Organism: Homo sapiens
Source: DisGeNET, all sources
Class: Disease or Syndrome

Score 0.3 or more (1):
- SLC26A2 (solute carrier family 26 member 2)

Score below 0.1, mostly text-mined (7):
- NT5E (5'-nucleotidase ecto)
- CLRN1 (clarin 1)
- TMC1 (transmembrane channel like 1)
- CD14 (CD14 molecule)
- EDN1 (endothelin 1)
- PRTN3 (proteinase 3)
- TBX1 (T-box transcription factor 1)

UMLS: C0013447
